regulation of granulosa cell apoptotic process
Macaca mulatta, Gene Ontology annotations

Any process that modulates the frequency, rate or extent of granulosa cell apoptotic process.

Identifier: GO:1904708
Synonyms: regulation of granulosa cell of ovary apoptotic process
Parent terms: is a regulation of epithelial cell apoptotic process
Regulates: regulates granulosa cell apoptotic process
Aspect: biological process
Evidence codes: IEA electronic annotation

Genes annotated directly (1):
- BOK (BCL2 family apoptosis regulator BOK): involved in, IEA
